ESR2 (estrogen receptor 2)
Homo sapiens, ChEA3 tissue library, retina

Content: genes co-expressed with the factor in samples of this tissue

Co-expressed genes (300):
CARINH IZUMO1 RP11-453N18.1 LIN28A METTL8 SERPINA10 FER1L5 ACSBG1 RP11-381O7.3 PRDM14 POU5F2 RAD51B TEX35 CTD-2206N4.4 CATIP ENPP7P8 AL365202.1 CEP164P1 LCN15 PTPRVP SNX18P3 RP11-613M10.9 CASP16P CCDC38 SLC22A25
POLR2J2 ZBTB25 CATSPERB RP11-98J23.1 DELEC1 RP11-646I6.3 PLG TMPRSS12 RP11-484L7.1 SPDYE11 HSPBAP1 SFXN2 TAF8 RP11-849H4.2 RP11-15J10.8 GBP6 HMGN1P10 CD6 HCAR1 AKR7L AC010980.2 GLB1L3 RASEF AC007040.11 KLRG1
VWA5B1 C2orf92 RP11-444E17.6 SPRYD4 F2RL3 CCDC198 XRCC2 GPR132 ZBP1 LAX1 AC004076.7 GTF2IP13 NANOGP1 GTF2IP11 LHFPL5 ZFP42 OAZ3 PLA2G4F RP11-484L7.2 GTF2IP20 ZNF26 RP11-648O15.1 TMEM236 AC138517.6 ASPA
CCNB3P1 CDKL1 TECRL FABP2 ADAT2 B4GALNT2 AL353662.1 CLEC3A AC010287.1 MRPS5 TCEANC2 MARVELD3 EFCAB3 CRACR2A NUBPL SOD2 PCDHB1 METTL21EP SPDYE10 ARHGEF38 SLC5A9 RP11-551L14.4 TMEM213 RHEX C12orf60
CCDC83 FAM153CP UBE3D STAG3L3 CC2D2B VENTX RP11-286N22.8 SPDYE16 CIMIP5 ZNF969P ESYT3 TRIM73 AC008914.1 P2RX7 TIGD1 AC156455.2 IGSF5 HTR3B PRAM1 ANKUB1 MCM9 ADGRD1 CCDC150 ZNF850 GK5
HINFP C2orf81 SLC22A20P PUS7L SUCLG2P4 C5AR2 NR6A1 MTO1 SPINK9 KHDC1 TSEN2 CFL1P1 BNIP3P28 CTD-2651B20.5 METTL2B RHBG RP11-823P9.3 MOGAT3 NUCLEOLINP1 CCL28 QTRT2 FLJ42102 PABPC1P11 AGO2 RP3-399J4.4
KIAA2012 SPDYE3 RP3-454G6.2 SH2D3A RHD IGFL2 NOTO BCL2L14 RP11-10O17.1 CHP2 GVQW1 SH2D6 PAXIP1 AMD1P4 ZC3H12D HERC2P4 RP11-308D16.2 ZNF620 RSPH10B AFG1L MMS22L AC136289.1 RP11-229P13.2 RBM28 OR7D2
FCRL3 STK31 NOX5 GTSF1 RP11-820K3.3 ASB4 RP11-124L9.2 FUT1 NXNL2 CA1 STMND1 RP11-848G14.5 DUSP19 AGO3 REDIC1 SPP2 ZBTB8B SIGLEC8 ACBD7 HLA-DPB2 RP11-294O2.1 MTND2P5 FFAR2 LRRC74B BIN2P1
IL12RB1 NANOG TAMM41 SMIM31 CYP4F3 CTSW RP11-111M22.2 CYP1A2 ADRB3 GSTT4 OPRM1 AP002962.1 VPS13B C4orf17 CLLU1 TMEM78 AC000367.1 OTOA ZNF891 IDO2 KCTD19 TBC1D8 MIA2 ALG14 NEU3
RP11-226E21.4 NBPF9 CTCFL IBA57 TTC34 RP11-454F8.2 PGBD2 SULT1C5P ZNF442 ACOXL DHRS2 FCRL1 RDH16 FAM151B ARL11 DLEU1 METTL21A LILRA2 AGXT CHST5 CSPG4P12 CFAP74 ASB18 RP11-574E24.3 SNTN
SPN ZNF556 RP11-15G8.1 CH17-60O17.11 IGHVII-44-2D KIAA1328 FAM186A ADGRD2 CFLAR AC027612.3 USHBP1 SZT2 NCMAP SIGLEC15 WDR97 GPR141 C15orf40 MYCBPAP RP11-333E13.4 KLK2 NOS1 SRD5A1 CAPS RP11-9J18.1 ADGB
ZNF674 RP11-382D8.5 SLC1A6 GBP5 LINC00680 CECR7 RP11-568K15.1 HMGB1P39 DIPK2B RP11-386I23.1 NSUN4 SHISAL2A HMGN2P46 C1QTNF9 CSMD3 PGBD4 SLC30A3 RPS6KA5 TTC7B IKZF3 IGSF6 DNM1P51 SLC25A45 CELP PRDM7
